Organism: Candida dubliniensis CD36
Source: Gene Ontology annotations
Aspect: biological process
Evidence codes: IMP mutant phenotype

Genes annotated directly (2):
- PHR1 (Phr1p): acts upstream of or within, IMP PMID:10959725
- PHR2 (1,3-beta-glucanosyltransferase): acts upstream of or within, IMP PMID:10959725

GO term: cellular response to pH
Any process that results in a change in state or activity of a cell (in terms of movement, secretion, enzyme production, gene expression, etc.) as a result of a pH stimulus. pH is a measure of the acidity or basicity of an aqueous solution.
Identifier: GO:0071467
Parent terms: is a response to pH; is a cellular response to abiotic stimulus
